ATAMPARIB
Homo sapiens, Probes & Drugs

Targets (11):
- CYP2C9 (cytochrome P450 family 2 subfamily C member 9): biochemical pActivity 5.5
- PARP1 (poly(ADP-ribose) polymerase 1): biochemical pActivity 7.45
- PARP11 (poly(ADP-ribose) polymerase family member 11): biochemical pActivity 5.64; cellular pActivity 5.64
- PARP12 (poly(ADP-ribose) polymerase family member 12): biochemical pActivity 7.6; cellular pActivity 7.58
- PARP14 (poly(ADP-ribose) polymerase family member 14): biochemical pActivity 5.64
- PARP16 (poly(ADP-ribose) polymerase family member 16): biochemical pActivity 4.6
- PARP2 (poly(ADP-ribose) polymerase 2): biochemical pActivity 7.77; cellular pActivity 8.02
- PARP3 (poly(ADP-ribose) polymerase family member 3): biochemical pActivity 5.75
- PARP4 (poly(ADP-ribose) polymerase family member 4): biochemical pActivity 5.04
- TIPARP (TCDD inducible poly(ADP-ribose) polymerase): inhibitor; biochemical pActivity 9.09; cellular pActivity 8.52
- TNKS2 (tankyrase 2): biochemical pActivity 5.35; cellular pActivity 5.46
